Transcription factor: ZNF407 (zinc finger protein 407)
Species: Homo sapiens
Database: ChEA3 tissue library, pancreas
Content: genes co-expressed with the factor in samples of this tissue

Co-expressed genes (300):
XRN1 PHF3 USP34 ALMS1 HELZ PCM1 BIRC6 SYNE1 APC SETX ZNF460 HERC1 ZNF451 SOX5 ANKRD17 ERCC6L2 SENP6 TET2 DYRK1A CLASP2 DMXL1 BRAF VPS13C MED13 DENND4A
ULK4 PRR14L VCPIP1 TULP4 RANBP2 USF3 MGA CSNK1G1 WDR7 USP25 ELF2 PHC3 DSCAM KLHL11 BRAP HECW2 WDFY3 RALGAPA1 ZNF483 LCOR ITPR1 DMXL2 RICTOR PIK3C3 ARHGEF12
TAOK1 ENPP1 ST18 DDX6 SETBP1 INO80D ZBED6 INVS PTK2 RGPD8 DOP1A ZNF644 ASCC3 LNPEP TMPPE RAPGEF6 ZNF81 TRPM7 NHLRC2 WNK3 MBD5 VPS13A TIAM1 PDE4D KMT2C
NRXN1 ZNF510 HAPSTR1 MYO5A FAM169A YTHDC2 FAM135A USP24 BLTP1 GPR75 ASH1L USP45 ZNF484 MPHOSPH9 LRBA ZNF134 LYST RIMS2 HYDIN2 ZNF555 KAT6A LATS1 ZNF641 ANKRD36BP2 DENND4C
TRIM33 GRIA3 PEG3 RGPD6 PALS2 ZBTB37 SCN8A LCORL GDAP2 SLC8A1 UNC80 MAP3K4 ZDBF2 MTRNR2L8 ZNF462 MAGI2 CLOCK AKAP6 GPATCH2L USP15 ZNF264 SPTB FBXO30 ATXN7 MYCBP2
EVI5 FRS2 ZZZ3 ARHGAP5 AMMECR1LP1 HADHAP1 GIGYF2 IBTK TP53BP1 NBAS ZNF571 SNX13 SAR1B ZNF655 SPAST UBE3A SLC2A3P1 DICER1 SETD2 ERC1 TTC21B GRK3 DNAH6 ZFAND4 RAB30
STXBP4 REV3L EPB41L3 EXOC8 KANSL1L RELCH PARP8 KATNAL1 TENM1 MCM9 PDS5B ARFGEF1 RLIM MYO3A SLC7A14 PIK3C2A POU6F2 NCOA1 LRRC4 LIN7C STAT4 HIPK3 KDM4C SFMBT2 CPLANE1
CACNA1D WAPL PPP2R2B SLC8A3 VPS13D MCPH1 CA10 FAM167A NF1 UBR2 PDE3B NEK4 SDE2 RC3H1 NDUFS1 RASGEF1B ZBTB11 SMG1P1 PIKFYVE ZNF782 UBR5 KCNJ6 PDK3 SKIC3 RLF
EML5 SNX25 MAN1A2 NLGN1 ZNF507 ZNF418 POLK STXBP5 DDX18P1 ZRANB1 GALNT13 ZXDA CLASP1 RAB3B GOLGA8N ZMYM2 STAM2 FAM135B RAB2B ARID2 R3HCC1L ADGRV1 UBR3 PRKCE SOX6
ZNF35 ZNF587B RP11-759A9.2 PPP6R3 CRNKL1 RALGAPA1P1 CEP85L STAG1 HSPD1P11 AAK1 CACNB2 FBXW7 SMCR8 ATF2 GPRIN3 TMEM178B ANK2 CEP120 LIN54 UBR1 EYA3 MED13L GRIK2 CEP97 USP47
ZC3H14 MYO16 ARHGEF9 CEP68 ARFGEF3 ZNF649 DZIP3 ZNF570 SCAF8 PCLO NSD1 NYAP2 EPS15 BCLAF1 GNAI1 CSRNP3 ZFR BBS9 BACH2 DCAF16 ZNF772 TNR ZBTB10 RABEP1 MACF1
PSMD8P1 ATM RAB33B AC002400.1 PBOV1 MMP16 ZMYM4 RAB21 RGS22 AFTPH MIB1 PGR RP11-313C15.2 ATP6V0A2 MSANTD4 TLK2 LRRTM2 RP11-526D8.11 ZNF525 ZNF778 TRAPPC8 MTRNR2L1 STXBP5L NLK SOS2
